Organism: Homo sapiens
Source: Harmonizome dataset DisGeNET Gene-Phenotype Associations
Set type: phenotype
Association: gene-phenotype associations curated from genetic association studies
Measurement: genetic association by data aggregation from genome-wide association and other genetic association studies

Genes (62):
- STK36 (serine/threonine kinase 36)
- ZMYND10 (zinc finger MYND-type containing 10)
- CCNO (cyclin O)
- CFAP300 (cilia and flagella associated protein 300)
- DNAAF4 (dynein axonemal assembly factor 4)
- UFD1 (ubiquitin recognition factor in ER associated degradation 1)
- NHLRC2 (NHL repeat containing 2)
- DNAAF2 (dynein axonemal assembly factor 2)
- CCDC40 (coiled-coil domain 40 molecular ruler complex subunit)
- JMJD1C (jumonji domain containing 1C)
- DNAAF1 (dynein axonemal assembly factor 1)
- DNAH5 (dynein axonemal heavy chain 5)
- OCRL (OCRL inositol polyphosphate-5-phosphatase)
- RSPH4A (radial spoke head component 4A)
- ODAD3 (outer dynein arm docking complex subunit 3)
- DNAI1 (dynein axonemal intermediate chain 1)
- ODAD2 (outer dynein arm docking complex subunit 2)
- RIPK4 (receptor interacting serine/threonine kinase 4)
- DNAAF5 (dynein axonemal assembly factor 5)
- DNAL1 (dynein axonemal light chain 1)
- EFEMP2 (EGF-like fibulin extracellular matrix protein 2)
- LAMA2 (laminin subunit alpha 2)
- CCDC39 (coiled-coil domain 39 molecular ruler complex subunit)
- HIRA (histone cell cycle regulator)
- COMT (catechol-O-methyltransferase)
- STAT3 (signal transducer and activator of transcription 3)
- DNAAF11 (dynein axonemal assembly factor 11)
- GAS2L2 (growth arrest specific 2 like 2)
- RSPH3 (radial spoke head 3)
- ARVCF (ARVCF delta catenin family member)
- RSPH1 (radial spoke head component 1)
- NME8 (NME/NM23 family member 8)
- DNAAF6 (dynein axonemal assembly factor 6)
- DRC1 (dynein regulatory complex subunit 1)
- TBX1 (T-box transcription factor 1)
- PLEC (plectin)
- DNAJB13 (DnaJ heat shock protein family (Hsp40) member B13)
- DNAAF3 (dynein axonemal assembly factor 3)
- TSC1 (TSC complex subunit 1)
- RREB1 (ras responsive element binding protein 1)
- CXCR4 (C-X-C motif chemokine receptor 4)
- CFAP298 (cilia and flagella associated protein 298)
- OFD1 (OFD1 centriole and centriolar satellite protein)
- GP1BB (glycoprotein Ib platelet subunit beta)
- FBLN5 (fibulin 5)
- ODAD4 (outer dynein arm docking complex subunit 4)
- DNAI2 (dynein axonemal intermediate chain 2)
- ODAD1 (outer dynein arm docking complex subunit 1)
- HYDIN (HYDIN axonemal central pair apparatus protein)
- DNAH11 (dynein axonemal heavy chain 11)
- MCIDAS (multiciliate differentiation and DNA synthesis associated cell cycle protein)
- DNAH1 (dynein axonemal heavy chain 1)
- TSC2 (TSC complex subunit 2)
- LRRC56 (leucine rich repeat containing 56)
- DRC2 (dynein regulatory complex subunit 2)
- DRC4 (dynein regulatory complex subunit 4)
- DNAAF19 (dynein axonemal assembly factor 19)
- PAX3 (paired box 3)
- SPAG1 (sperm associated antigen 1)
- SEC24C (SEC24 homolog C, COPII component)
- RPGR (retinitis pigmentosa GTPase regulator)
- RSPH9 (radial spoke head component 9)

Set: Atelectasis
Collapse of part of a lung associated with absence of inflation (air) of that part. (Human Phenotype Ontology, HP_0100750)
Link: https://www.disgenet.org/browser/0/1/0/C0004144
